systemic lupus erythematosus
Xenopus tropicalis, Alliance of Genome Resources disease annotations

A lupus erythematosus that is an inflammation of connective tissue marked by skin rashes, joint pain and swelling, inflammation of the kidneys and inflammation of the tissue surrounding the heart.

Identifier: DOID:9074
Synonyms: disseminated lupus erythematosus; Libman Sacks disease; lupus erythematosus disseminatus; SLE; SLEH1; SLE - systemic lupus erythematosus
Parent terms: is a connective tissue disease; is a lupus erythematosus; is a Inflammation
Child terms with annotated genes: lupus nephritis (47)
Evidence codes: IEA electronic annotation

Associated genes (142):
- adamts13 (ADAM metallopeptidase with thrombospondin type 1 motif 13): marker via orthology, IEA based on ADAMTS13 (Hsa)
- apcs.2 (amyloid P component, serum, gene 2): implicated via orthology, IEA based on CRP (Hsa)
- apcs.3 (amyloid P component, serum gene 1): implicated via orthology, IEA based on CRP (Hsa)
- apoa1 (apolipoprotein A-I): implicated via orthology, IEA based on APOA1 (Hsa)
- bank1 (B cell scaffold protein with ankyrin repeats 1): implicated via orthology, IEA based on BANK1 (Hsa)
- blk (BLK proto-oncogene, Src family tyrosine kinase): implicated via orthology, IEA based on BLK (Hsa)
- c1qa (complement C1q A chain): implicated via orthology, IEA based on C1qa (Mmu)
- c2 (complement C2): marker via orthology, IEA based on C2 (Hsa)
- c3 (complement C3): implicated via orthology, IEA based on C3 (Hsa)
- c4a (complement C4A (Rodgers blood group)): implicated via orthology, IEA based on C4A (Hsa), C4B (Hsa), C4b (Mmu)
- c4bpa.2 (complement component 4 binding protein alpha gen 2): implicated via orthology, IEA based on CR2 (Hsa)
- ca1 (carbonic anhydrase I): implicated via orthology, IEA based on CA1 (Hsa)
- ca2 (carbonic anhydrase 2): implicated via orthology, IEA based on CA2 (Hsa)
- cast (calpastatin): implicated via orthology, IEA based on CAST (Hsa)
- ccl4 (C-C motif chemokine ligand 4): marker via orthology, IEA based on CCL4 (Hsa)
- ccr2 (chemokine (C-C motif) receptor 2): marker via orthology, IEA based on CCR5 (Hsa); IEA based on CCR3 (Hsa)
- cd40 (CD40 molecule, TNF receptor superfamily member 5): implicated via orthology, IEA based on CD40 (Hsa)
- cd40lg (CD40 ligand (TNF superfamily, member 5, hyper-IgM syndrome)): marker via orthology, IEA based on CD40LG (Hsa) | implicated via orthology, IEA based on Cd40lg (Mmu)
- cd80 (CD80 molecule): marker via orthology, IEA based on CD80 (Hsa)
- cdkn1a (cyclin-dependent kinase inhibitor 1A): implicated via orthology, IEA based on Cdkn1a (Mmu)
- cfh (complement factor H): implicated via orthology, IEA based on CFH (Hsa)
- chaf1a (chromatin assembly factor 1 subunit A): implicated via orthology, IEA based on CHAF1A (Hsa)
- ciita (class II, major histocompatibility complex, transactivator): implicated via orthology, IEA based on CIITA (Hsa)
- clu (clusterin): marker via orthology, IEA based on CLU (Hsa)
- crp.1 (C-reactive protein, pentraxin-related, gene 1): implicated via orthology, IEA based on CRP (Hsa)
- crp.2 (C-reactive protein, pentraxin-related, gene 2): implicated via orthology, IEA based on CRP (Hsa)
- ctla4 (cytotoxic T-lymphocyte associated protein 4): implicated via orthology, IEA based on CTLA4 (Hsa)
- cxcr2 (C-X-C motif chemokine receptor 2): marker via orthology, IEA based on CXCR2 (Hsa)
- cyp1a1 (cytochrome P450 family 1 subfamily A member 1): implicated via orthology, IEA based on CYP1A1 (Hsa)
- def6 (DEF6, guanine nucleotide exchange factor): implicated via orthology, IEA based on Def6 (Mmu)
- dnase1l2 (deoxyribonuclease I-like 2): implicated via orthology, IEA based on DNASE1 (Hsa); IEA based on Dnase1 (Mmu)
- dnase1l3 (deoxyribonuclease 1l3): implicated via orthology, IEA based on DNASE1L3 (Hsa)
- dnmt1 (DNA methyltransferase 1): marker via orthology, IEA based on DNMT1 (Hsa)
- eln1 (tropoelastin 1): implicated via orthology, IEA based on ELN (Hsa)
- ep300 (E1A binding protein p300): implicated via orthology, IEA based on Ep300 (Mmu)
- epor (erythropoietin receptor): implicated via orthology, IEA based on EPOR (Hsa)
- esr2 (estrogen receptor 2): marker via orthology, IEA based on ESR2 (Hsa) | implicated via orthology, IEA based on ESR2 (Hsa)
- f2 (coagulation factor II, thrombin): implicated via orthology, IEA based on F2 (Hsa)
- fas (Fas cell surface death receptor): implicated via orthology, IEA based on Fas (Mmu); IEA based on FAS (Hsa) | marker via orthology, IEA based on FAS (Hsa)
- fcgr1 (Fc receptor, IgG, high affinity I): implicated via orthology, IEA based on FCGR2A (Hsa), FCGR2B (Hsa), Fcgr2b (Mmu); IEA based on FCGR2B (Hsa); IEA based on FCGR2A (Hsa), FCGR2B (Hsa) | marker via orthology, IEA based on FCGR2A (Hsa)
- fcrla (high affinity immunoglobulin gamma Fc receptor I): implicated via orthology, IEA based on FCGR2B (Hsa); IEA based on FCGR2A (Hsa), FCGR2B (Hsa), Fcgr2b (Mmu); IEA based on FCGR2A (Hsa), FCGR2B (Hsa) | marker via orthology, IEA based on FCGR2A (Hsa)
- fcrlb (Fc receptor like B): implicated via orthology, IEA based on FCGR2A (Hsa), FCGR2B (Hsa), Fcgr2b (Mmu); IEA based on FCGR2A (Hsa), FCGR2B (Hsa); IEA based on FCGR2B (Hsa) | marker via orthology, IEA based on FCGR2A (Hsa)
- gadd45a (growth arrest and DNA damage inducible alpha): implicated via orthology, IEA based on Gadd45a (Mmu)
- gstm1 (glutathione S-transferase mu 1): implicated via orthology, IEA based on GSTM1 (Hsa)
- hsp70 (heat shock 70kDa protein): implicated via orthology, IEA based on HSPA1A (Hsa), HSPA1L (Hsa)
- hspa1b (heat shock protein family A (Hsp70) member 1B): implicated via orthology, IEA based on HSPA1A (Hsa), HSPA1L (Hsa)
- hspa1l (heat shock protein family A (Hsp70) member 1 like): implicated via orthology, IEA based on HSPA1A (Hsa), HSPA1L (Hsa)
- hspd1 (heat shock protein family D (Hsp60) member 1): marker via orthology, IEA based on HSPD1 (Hsa)
- ifih1 (interferon induced, with helicase C domain 1): implicated via orthology, IEA based on Ifih1 (Mmu)
- ifng (interferon gamma): marker via orthology, IEA based on IFNG (Hsa)
- ikzf3 (IKAROS family zinc finger 3): implicated via orthology, IEA based on Ikzf3 (Mmu)
- il10 (interleukin 10): implicated via orthology, IEA based on IL10 (Hsa)
- il1b (interleukin 1 beta): implicated via orthology, IEA based on IL1B (Hsa)
- il21r (interleukin 21 receptor): implicated via orthology, IEA based on IL21R (Hsa)
- ina (internexin neuronal intermediate filament protein alpha): implicated via orthology, IEA based on INA (Hsa)
- inpp5d (inositol polyphosphate-5-phosphatase D): implicated via orthology, IEA based on Inpp5d (Mmu)
- irf5 (interferon regulatory factor 5): implicated via orthology, IEA based on IRF5 (Hsa)
- irf8 (interferon regulatory factor 8): implicated via orthology, IEA based on IRF8 (Hsa)
- jak1 (Janus kinase 1 (a protein tyrosine kinase)): implicated via orthology, IEA based on Jak1 (Mmu)
- junb (jun B proto-oncogene): implicated via orthology, IEA based on Junb (Mmu)
- klkb1 (kallikrein B1): implicated via orthology, IEA based on KLKB1 (Hsa)
- lbr (lamin B receptor): implicated via orthology, IEA based on Lbr (Mmu)
- ldlr (low density lipoprotein receptor): marker via orthology, IEA based on LDLR (Hsa)
- LOC100489487 (perforin-1): marker via orthology, IEA based on PRF1 (Hsa)
- LOC100491968 (complement C3): implicated via orthology, IEA based on C3 (Hsa)
- LOC100492134 (complement C3): implicated via orthology, IEA based on C3 (Hsa)
- LOC100492966 (A.superbus venom factor 1): implicated via orthology, IEA based on C3 (Hsa)
- LOC100493140 (perforin-1): marker via orthology, IEA based on PRF1 (Hsa)
- LOC100493300 (perforin-1): marker via orthology, IEA based on PRF1 (Hsa)
- LOC100494132 (Fc receptor-like protein 6): implicated via orthology, IEA based on FCGR2A (Hsa), FCGR2B (Hsa); IEA based on FCGR2A (Hsa), FCGR2B (Hsa), Fcgr2b (Mmu); IEA based on FCGR2B (Hsa) | marker via orthology, IEA based on FCGR2A (Hsa)
- LOC100494460 (Fc receptor-like protein 2): implicated via orthology, IEA based on FCGR2B (Hsa); IEA based on FCGR2A (Hsa), FCGR2B (Hsa); IEA based on FCGR2A (Hsa), FCGR2B (Hsa), Fcgr2b (Mmu) | marker via orthology, IEA based on FCGR2A (Hsa)
- LOC100496055 (pulmonary surfactant-associated protein D): marker via orthology, IEA based on SFTPD (Hsa)
- LOC100497496 (coagulation factor XIII B chain): implicated via orthology, IEA based on CFH (Hsa)
- LOC100497748 (thrombomodulin): marker via orthology, IEA based on THBD (Hsa)
- LOC100497762 (complement C3): implicated via orthology, IEA based on C3 (Hsa)
- LOC100497914 (complement C3): implicated via orthology, IEA based on C3 (Hsa)
- LOC101732506 (perforin-1): marker via orthology, IEA based on PRF1 (Hsa)
- LOC101734099 (complement C3): implicated via orthology, IEA based on C3 (Hsa)
- LOC105946710 (C-C motif chemokine 4 homolog): marker via orthology, IEA based on CCL4 (Hsa)
- LOC105946938 (interleukin-1 beta-like): implicated via orthology, IEA based on IL1B (Hsa)
- LOC105947414 (adapter protein CIKS): implicated via orthology, IEA based on Traf3ip2 (Mmu)
- LOC108646250 (complement C3): implicated via orthology, IEA based on C3 (Hsa)
- LOC116406716 (transporter 2, ATP binding cassette subfamily B member): implicated via orthology, IEA based on TAP2 (Hsa)
- LOC116406858 (high affinity immunoglobulin gamma Fc receptor I-like): implicated via orthology, IEA based on FCGR2A (Hsa), FCGR2B (Hsa), FCGR3A (Hsa); IEA based on FCGR2A (Hsa), FCGR2B (Hsa), FCGR3A (Hsa), Fcgr2b (Mmu); IEA based on FCGR2B (Hsa) | marker via orthology, IEA based on FCGR2A (Hsa), FCGR3A (Hsa)
- LOC116406860 (Fc receptor-like protein 3): implicated via orthology, IEA based on FCGR2A (Hsa), FCGR2B (Hsa), FCGR3A (Hsa), Fcgr2b (Mmu); IEA based on FCGR2B (Hsa); IEA based on FCGR2A (Hsa), FCGR2B (Hsa), FCGR3A (Hsa) | marker via orthology, IEA based on FCGR2A (Hsa), FCGR3A (Hsa)
- lyn (LYN proto-oncogene, Src family tyrosine kinase): implicated via orthology, IEA based on Lyn (Mmu)
- man2a1 (mannosidase, alpha, class 2A, member 1): implicated via orthology, IEA based on Man2a1 (Mmu)
- mbl2 (mannose binding lectin 2): implicated via orthology, IEA based on MBL2 (Hsa)
- mhc2-dab (major histocompatibility complex, class II, DA beta): implicated via orthology, IEA based on HLA-DQB1 (Hsa), HLA-DRB1 (Hsa)
- mims2 (mitochondrial inner membrane scaffold 2): implicated via orthology, IEA based on Mims2 (Mmu)
- mki67 (marker of proliferation Ki-67): marker via orthology, IEA based on MKI67 (Hsa)
- mmd (monocyte to macrophage differentiation-associated): marker via orthology, IEA based on MMD (Hsa)
- mmp1 (matrix metallopeptidase 1): marker via orthology, IEA based on MMP1 (Hsa)
- mta2 (metastasis associated 1 family member 2): implicated via orthology, IEA based on Mta2 (Mmu)
- p2ry12 (purinergic receptor P2Y, G-protein coupled, 12): marker via orthology, IEA based on P2RY12 (Hsa)
- pdcd1 (programmed cell death 1): implicated via orthology, IEA based on PDCD1 (Hsa), Pdcd1 (Mmu)
- plg (plasminogen): marker via orthology, IEA based on LPA (Hsa)
- polb (polymerase (DNA directed), beta): implicated via orthology, IEA based on Polb (Mmu)
- pparg (peroxisome proliferator activated receptor gamma): implicated via orthology, IEA based on Pparg (Mmu)
- ppp2r2b (protein phosphatase 2 regulatory subunit B, beta): marker via orthology, IEA based on PPP2R2B (Hsa)
- prdm1 (PR domain 1): implicated via orthology, IEA based on Prdm1 (Mmu)
- prf1 (perforin 1): marker via orthology, IEA based on PRF1 (Hsa)
- prf1.2 (perforin 1 gene 2): marker via orthology, IEA based on PRF1 (Hsa)
- ptpn22 (protein tyrosine phosphatase non-receptor type 22): implicated via orthology, IEA based on PTPN22 (Hsa)
- ptprc (protein tyrosine phosphatase, receptor type C): implicated via orthology, IEA based on Ptprc (Mmu)
- rasgrp1 (RAS guanyl releasing protein 1): implicated via orthology, IEA based on Rasgrp1 (Mmu)
- rassf5 (Ras association domain family member 5): implicated via orthology, IEA based on Rassf5 (Mmu)
- rc3h1 (ring finger and CCCH-type domains 1): implicated via orthology, IEA based on Rc3h1 (Mmu)
- retn.3 (resistin, gene 3): marker via orthology, IEA based on RETN (Hsa)
- ro60 (Ro60, Y RNA binding protein): implicated via orthology, IEA based on Ro60 (Mmu)
- rpl12 (ribosomal protein L12): implicated via orthology, IEA based on RPL12 (Hsa)
- rpl14 (ribosomal protein L14): implicated via orthology, IEA based on RPL14 (Hsa)
- rxra (retinoid X receptor alpha): implicated via orthology, IEA based on Rxra (Mmu)
- sell (selectin L): marker via orthology, IEA based on SELP (Hsa)
- selp (selectin P): marker via orthology, IEA based on SELP (Hsa)
- slc11a1 (solute carrier family 11 member 1): implicated via orthology, IEA based on SLC11A1 (Hsa)
- snrnp70 (small nuclear ribonucleoprotein, U1 70kDa subunit): implicated via orthology, IEA based on SNRNP70 (Hsa)
- snrpc (small nuclear ribonucleoprotein polypeptide C): implicated via orthology, IEA based on SNRPC (Hsa)
- snrpd1 (small nuclear ribonucleoprotein D1 polypeptide): implicated via orthology, IEA based on SNRPD1 (Hsa), Snrpd1 (Rno)
- snrpd2 (small nuclear ribonucleoprotein D2 polypeptide): implicated via orthology, IEA based on SNRPD2 (Hsa)
- snrpd3 (small nuclear ribonucleoprotein D3 polypeptide): implicated via orthology, IEA based on SNRPD3 (Hsa)
- sod2 (superoxide dismutase 2): implicated via orthology, IEA based on SOD2 (Hsa)
- stat4 (signal transducer and activator of transcription 4): implicated via orthology, IEA based on STAT4 (Hsa)
- svep1l (sushi, von Willebrand factor type A, EGF and pentraxin domain containing 1 like): implicated via orthology, IEA based on CFH (Hsa)
- tab2 (TGF-beta activated kinase 1 (MAP3K7) binding protein 2): marker via orthology, IEA based on TAB2 (Hsa)
- tab3 (TGF-beta activated kinase 1 (MAP3K7) binding protein 3): marker via orthology, IEA based on TAB3 (Hsa)
- tap1 (transporter 1, ATP-binding cassette, sub-family B (MDR/TAP)): implicated via orthology, IEA based on TAP1 (Hsa)
- tap2 (transporter 2, ATP-binding cassette, sub-family B (MDR/TAP)): implicated via orthology, IEA based on TAP2 (Hsa)
- thbd (thrombomodulin): marker via orthology, IEA based on THBD (Hsa)
- tlr7 (toll like receptor 7): implicated via orthology, IEA based on TLR7 (Hsa), Tlr7 (Mmu)
- tlr9 (toll like receptor 9): implicated via orthology, IEA based on TLR9 (Hsa)
- tnf (tumor necrosis factor): implicated via orthology, IEA based on TNF (Hsa)
- tnfrsf1a (TNF receptor superfamily member 1A): marker via orthology, IEA based on TNFRSF1A (Hsa)
- tnfrsf6b (TNF receptor superfamily member 6b): implicated via orthology, IEA based on TNFRSF6B (Hsa)
- trex2 (three prime repair exonuclease 2): implicated via orthology, IEA based on TREX1 (Hsa)
- unc93b1 (unc-93 homolog B1, TLR signaling regulator): implicated via orthology, IEA based on Unc93b1 (Mmu)
- vcam1 (vascular cell adhesion molecule 1): marker via orthology, IEA based on VCAM1 (Hsa)
- vim (vimentin): implicated via orthology, IEA based on VIM (Hsa)
- XB22062350 (provisional ortholog of N-acetyltransferase 2): implicated via orthology, IEA based on NAT2 (Hsa)
- XB5857568 (provisional ortholog of apolipoprotein A1): implicated via orthology, IEA based on APOA1 (Hsa)
- XB5952892 (uncharacterized XB5952892): marker via orthology, IEA based on SFTPD (Hsa)
- XB5960289 (provisional ortholog of Fc receptor like 4): implicated via orthology, IEA based on FCGR2A (Hsa), FCGR2B (Hsa); IEA based on FCGR2B (Hsa); IEA based on FCGR2A (Hsa), FCGR2B (Hsa), Fcgr2b (Mmu) | marker via orthology, IEA based on FCGR2A (Hsa)

Further genes annotated to more specific terms (13):
- cfb (complement factor B)
- col1a1 (collagen, type I, alpha 1)
- egf (epidermal growth factor)
- epx (eosinophil peroxidase)
- itgad (integrin subunit alpha D)
- LOC101735096 (integrin alpha-D)
- LOC116407803 (integrin alpha-M-like)
- mhc2-daa (major histocompatibility complex, class II, DA alpha)
- mpo (myeloperoxidase)
- nr3c1 (nuclear receptor subfamily 3 group C member 1)
- otub1 (OTU deubiquitinase, ubiquitin aldehyde binding 1)
- snrpe (small nuclear ribonucleoprotein polypeptide E)
- tnfrsf11b (tumor necrosis factor receptor superfamily member 11b)
